Organism: Rattus norvegicus
Source: Gene Ontology annotations
Aspect: cellular component
Evidence codes: IBA biological aspect of ancestor; IEA electronic annotation; ISO sequence orthology

Genes annotated directly (2):
- Itgav: part of, IBA; IEA; ISO
- Itgb1: part of, ISO

GO term: integrin alphav-beta1 complex
An integrin complex that comprises one alphav subunit and one beta1 subunit.
Identifier: GO:0034682
Synonyms: alphav-beta1 integrin complex
Parent terms: is a integrin complex
